Organism: Homo sapiens
Source: Enrichr library ENCODE Histone Modifications 2015
Set type: genes marked by a histone modification in a cell type, from ChIP-seq
Resource: http://genome.ucsc.edu/ENCODE/downloads.html

Genes (2000):
BAZ2A, FBXO32, NKX2-2, RRP8, ARHGEF15, SFXN3, SNORD75, C11orf58, PIN1, MIR648, LOC84989, ZNF407, STX5, SHE, TRIM37, RILPL1, PRAG1, AKNA, ABCB10, SPATA17, SNORD79, IL10RB, RPAIN, RPS3A, PTRH2,
ABHD5, NSMCE3, MIR103A2, DHX8, CTDP1, GUCY2F, HNRNPU, SNORD5, FOXA1, MYO1E, MIR1-2, CHPF, TRAPPC6B, TPX2, SNORA79, FAM43A, ZNF543, SNORD41, ACOT7, MIR4637, IRF1, AP2M1, ZSCAN29, MNX1, RXRG,
L3HYPDH, RPL27, SNORD114-31, UBE2V2, OGA, CLPS, FAF2, LOC100131366, BICDL2, TASOR2, FRYL, MROH8, MDFI, DIMT1, CCM2, ETFA, NAA15, SCARNA4, NPAS4, BAP1, SHC1, ATG4B, ARMCX3, PPTC7, TCF25,
RPS2, ADPGK, MIR3184, ARHGAP27, PDRG1, MIR320E, RAB11B, DDX6, LOC283710, MIR3197, PRUNE2, RPLP0, SNORA61, MPRIP, RTN1, COPRS, ERRFI1, JAM3, TCFL5, MIR4311, NUAK2, UBFD1, MIR1231, BTBD9, LOC100289509,
GMPPB, UROD, SNORA57, SNORD54, PAWR, SUMO2, MOB1A, EGFLAM, DENND6A, RBM26, ATRN, SCN5A, MTCL1, LOC100131089, PPP1R12C, UBE2F-SCLY, SNORA10, ERBIN, PSMG1, SENP8, WRAP53, LOC645676, C21orf91-OT1, NPDC1, NKX2-3,
SNU13, SNORD78, MEAF6, ZNF622, MBD3, DCLK2, LMBR1L, LOC400604, MIR4273, UBE2M, GPR21, NRF1, PBDC1, HDAC7, VMP1, CSNK1G2, ZNF511, SNORD91A, CNOT12, MIR1307, SETD3, NDOR1, ACAA2, MIR3691, HINT1,
KMT2C, IGF2BP2-AS1, LOC100379224, EDC4, MRPL32, SNORD28, RUBCN, RBM6, GABPB1-IT1, LTB4R, SNORA58, RPUSD4, MEF2A, PCIF1, SNORA17A, DPM1, ENTPD4, BRK1, MYL12B, FOXP2, AARS2, FAM32A, MIR4482, NDUFA2, MON1B,
BMPR1A, HSD11B2, EID2, ECI2, HDAC2, FLNB, MGRN1, PTDSS2, PSTPIP2, SEC61G, ATP6V1D, CTTNBP2NL, LEMD3, COPS3, HOXA3, SNORD58C, MIRLET7F1, ADGRB2, YJEFN3, POT1, RABGGTB, LRIG2, YY1AP1, SNORA65, SNORD96A,
LAMTOR5, RPS27, EIF3L, LOC728730, NHLH2, ANAPC4, WWOX, ARTN, MIR3131, MSRB3, SLC7A6OS, APBB3, PDPK1, HORMAD2, KIAA0930, SBNO1, LOC439990, SNORD114-11, DSE, MIR99A, MRPS35, FAM181A-AS1, HUS1B, NPLOC4, TUBB4B,
STRN4, SNORA64, HTR1A, C22orf39, PLAC4, HNRNPUL2-BSCL2, RPL26, MIR340, WDR6, MIR4759, DHFR, NSG1, VWA5B2, FAF1, ADNP, SUPT16H, INPP5F, TMEM201, ABHD17A, VIP, FKRP, TBP, RGCC, AQR, EEF2,
HHEX, ACER3, SNORA46, SNORD21, SNORD114-12, RPLP1, KLC1, RPS10-NUDT3, SNORD10, SEC16A, CIAO1, KIF3A, SSR4, CENPT, VPS37A, SNORA48, DMWD, LSG1, TBK1, TNFAIP2, RAB8A, LOC253962, NELFB, C1orf116, AIFM1,
CYB5R3, WWP2, STRN3, FANK1, LRRC47, CRLF1, SNORD114-10, YBX3, WHRN, PAX6-AS1, QSER1, PCDHGC4, SCML1, ATP5MG, TNFAIP1, HMGN2, FOXE1, OR1J4, MIR671, KLF2, PARVA, LOC100130522, COX20, MAF1, FBXO21,
MIR3162, ATF4, TSPYL1, PARVB, STK40, RPS13, MTAP, RPS26, NDUFA6, SNORD114-17, WNT7B, PIGN, SNORA38B, TMEM184B, SERPINE1, ATF6, SNORA2B, ZSWIM8, SSH1, PPP1R35, STUB1, RELCH, SLC33A1, TICAM2, KLHL28,
CLIP2, NOP58, EMC9, SIDT2, GLYR1, GNAT1, ZBED1, MIR3138, AEBP2, SLC75A1, LOC100507392, SNHG8, SNORD88B, CCNK, VSIG2, VRTN, MIR4727, SP9, RAN, PGP, THUMPD1, HSF1, OSBPL3, RAP1GDS1, BCL7B,
EMC8, SPATA6L, SNORA40, CNPPD1, LOC100507246, JUN, PRXL2A, SNORA75, BLVRA, MIR4269, TGM2, RPL35A, SCARNA8, PIAS1, BRMS1L, PCNA-AS1, LRRN4, TYRO3P, WNK1, PPP4C, GABBR2, BTF3L4, GSTP1, CANX, FNBP4,
LOC100507096, MIR23A, MIR4265, DNALI1, VRK3, MIR2110, WNT8B, PPAT, DHCR7, ISM1, NAA30, TMEM167A, AGO2, DDIT4, YIPF6, BFAR, MIR198, HADHA, LOC100133311, CLUH, SNORD15B, SDF2L1, CSNK1A1L, MIR24-2, BCL6B,
PCDHGA11, RAB37, HMGN1, KCNIP2, KATNIP, MNX1-AS1, SNORD4B, HADHB, ZKSCAN1, TPST2, SH3GL1, SNORA7A, PPIF, PLK3, SNORA23, UBOX5, MIR4451, OTUD3, FBXO22, SNORD95, MEG8, BTBD3, NXF1, KIAA0232, MIR21,
CATSPERT, SCN2A, SLC25A32, RALGAPB, LOC100506649, RACK1, MIR770, PRICKLE1, LOC388796, AP2A2, KLHL11, COPS2, THAP4, MIR23AHG, TSPYL2, AFAP1, BSX, SERP1, SLC25A38, ST7-AS1, FAM81A, TOGARAM1, FYTTD1, PREB, SRRT,
RTBDN, SNORD42B, OCIAD1, SNORA14B, MIR4295, SDE2, LRCH4, SP8, VGLL2, RAB24, SNORD62A, SELENOF, CORO1C, OR9Q1, SUZ12, SNORD15A, SNORD4A, CPEB4, RPL15, RPS20, MIR4278, CDKN2AIP, TCHH, JMJD1C, CUL4A,
CBX3P2, LOC100130581, SLC25A36, GAN, MPHOSPH8, LTB4R2, ATG3, SNORD114-30, SHARPIN, HTT-AS, LOC641367, GOT1, YRDC, PLRG1, AMOTL2, TIMM29, PINX1, SNORD70, MIR4531, SNORD139, RPS16, MIR4754, HBP1, MLF2, LINC00239,
WDR37, ADARB1, SNORD114-13, HOXA6, RPL18A, GAK, ZFHX4, PXMP2, GLTP, SYCE1L, H2AZ2, PSMA7, PGCKA1, ATL1, ATP5F1C, LOC440700, PPIL4, ASIC1, UBE3C, NUTF2, TMEM170A, NOP56, SCAPER, TMEM127, NEFH,
MIR663B, SPPL3, TMEM121B, RSKR, AAR2, ZMIZ2, SNORD34, JPT1, SNORA27, MAML2, MIR4530, NOP2, H3-3B, GADD45B, ZNF598, AKAP8L, SARNP, SNORD86, ARRDC1-AS1, AKIRIN1, DDX46, TMEFF1, EHMT1, WWP1, ST6GALNAC5,
WNT1, PALS2, MRPL30, RB1, HDAC4, GATA2, SNHG9, CWC25, MIR3975, DIP2A, PRMT7, SLC25A21, FUS, ATP5F1B, PRPS1, GCHFR, USP6NL, SNORD56, BTBD1, IMP3, SKAP1, GRAMD1A, RSL24D1, ELAC2, ZNF8,
TESK1, SLX4, CSNK1G1, EED, CIDEB, MIR449C, ATG7, LOC286367, DUSP28, MIR3619, OR1Q1, SNORA55, NDUFC1, LRFN3, ATP11C, SLC50A1, SUMO3, MTERF1, PALM2AKAP2, GINM1, SNORA18, ANKRD33B, PAX5, PRDX2, GOLGA2,
SNORA53, ZNF821, DPH7, BCAN, ELOB, STEAP4, HAUS3, MIR550B1, PJA2, STRAP, RUFY2, OR1L3, MIR4284, PLPP5, RPS28, UBE2S, RANBP17, SIGLEC12, RAB3GAP2, SNORD88A, LOC100130705, CPLX3, FOXG1, BCRP2, SLC25A28,
EXOSC4, SNORD46, SNORA4, MIR4316, MIR3151, PYGO1, SLBP, SNORD67, EHD4, SNORA70, SNORD73A, RNF133, RPL36A-HNRNPH2, LNX2, SNHG12, MBD1, TCEA1, CA5B, EPC1, CHRNA3, ANKRD34C, EDF1, SKOR1, CYTH2, FRG1BP,
SNORA32, JMJD6, TNIP3, SESN2, MIR324, SAFB2, RPSA, PAN3-AS1, WBP4, EEF1B2, NDUFA1, IQSEC2, CCDC157, DNAJC21, SCN8A, NUP62, MIR4288, RPS21, CFAP57, TBCC, MLNR, PANK4, WASF3, EIF4A3, ADSS2,
TIMM10B, MAPKBP1, EMX1, TMEM259, CHD7, MIR4256, MED17, RTF1, SLC44A5, PLEKHB1, AHSA1, JKAMP, MIR4258, SCARNA11, NXT1, TUBG2, MIR4426, ADSL, DGKE, MAPRE1, GALNT2, OTX2, SFXN5, USP34, GRIA2,
PRELID1, SLC37A3, EID1, PAXBP1-AS1, LOC100506668, SNORD19B, DNAJB6, BARHL2, ST8SIA1, PAK2, SLC26A10P, RPL23AP32, CCT8, SERTAD3, AEN, SIRT7, ETHE1, SNORD43, MIR3170, MED21, CDK12, MORC3, SIX6, MIR3614, LOC100192378,
FXR2, SNORA49, PIP4P1, SNORD82, ZFP36L2, ATP5PB, PHRF1, MRM3, ASH1L, PAX8, CTNNBL1, LOC284801, SNORA5B, SNORD38A, DPF2, SNORD87, SNORD59B, ZFY, STK11, TBC1D3F, ACAA1, MYO5C, FOXD2-AS1, SMAD7, TMSB4X,
CGRRF1, PRKD3, CENPB, EBNA1BP2, MGAT2, SNORA15, ATF2, SNORA63, MIR4657, SUCO, SNORA44, HSPA5, MIR4287, AMOTL1, HSH2D, MED13, SNRNP70, MIR4521, YKT6, ST20, DESI1, FYN, SLC25A5-AS1, MIR638, NCAPD3,
AKT2, MDP1, PHF6, MIR3153, TTC21A, ELAVL1, ANKRD2, MIR4676, LIN28A, FAM50A, NOB1, SHBG, MIR1304, ZNHIT6, CARS1, XPO5, USP39, EDEM1, NUAK1, RPL17, NEK3, PRMT2, NLRC3, SLC25A17, LOC100216546,
APPL1, UBAC2, NRARP, LGALS1, TAS1R3, FBXO3, FRY, PTGER4, TMED9, SF3B4, MEA1, ACADVL, MGC15885, P2RY11, ELP5, LOC100131691, SNORD38B, ATP6V0B, DNAJB9, MIR4745, PPAN, FANCM, ATRX, DHX36, SCARNA1,
MIR3117, MAP3K9, RPS29, OARD1, LOC100192204, SCN3B, SNRNP200, HILPDA, VTI1B, CATSPERZ, TMED2, CYRIB, SNORD62B, GOLM2, MRPL40, XRCC6, LRRC24, TOMM34, CDCA4, PDGFRA, SLC31A1, MIR3115, SNORA78, ACAT2, ALOXE3,
SNORD58B, ARFIP1, EPHB4, RPS11, BRWD1, CLDN12, ACAD9, MIR103B2, ANKHD1, TET2, SART3, LHFPL2, TMEM175, MIR4296, NUP210L, ANP32B, SNORD98, GFM2, UBR3, SNAPC4, MIR27A, CUTA, FABP5, HDAC3, SNORD33,
GGCT, CCNF, FOXN4, PARVG, PAX9, MLLT10P1, ATG101, MIR365B, HASPIN, POP1, DLX3, PSMA2, EBF2, IFFO1, LOC100506033, NUDC, ISYNA1, WASF1, AP2B1, FASN, RPL3, SSX2IP, KIAA2013, MRI1, CRTC2,
SPTBN5, SERINC3, POLE, LOC728758, SPOP, LOC400236, AKT1, RPL27A, GARNL3, XRN1, GGNBP2, CCDC86, ARHGDIA, CILP2, TIMM13, SNORD110, DGCR2, MBD2, CHD5, CSNK1A1, GXYLT2, SCARNA9L, ZNF12, TMEFF2, POLR3E,
ATP5F1E, SNW1, TMSB10, MARS2, NOP14-AS1, CNNM3, GLOD4, LOC100507034, HIGD2A, PDS5A, CDC27, SLIRP, SPSB2, RABAC1, RRP36, PPM1D, ENAH, CAPNS1, SAMD5, SNORD25, COPS7B, ACAT1, FAM117A, UTP4, SNAI1,
BOP1, COPE, SNORA71A, MKX, MIR449A, CLK1, SNORA41, CAPN10, CPD, CCT6A3P, ZC3H10, PCDHGB8P, ENG, PPM1F, ZDHHC20, ZNF3, SERINC4, UGP2, TAOK1, SNORD18A, PHETA1, CHUK, MIF-AS1, VRK2, INPP5A,
RCOR1, ETNK1, SCN1B, DDX31, SNORD45B, ZBTB11, LOC93622, KDM5B, CCDC88C, ARL6IP5, ZNF652, POLR1D, DMRT3, LHX2, LOC100507567, MIR3173, FBRS, SPAG9, C2CD2L, SNORA80E, TUBA1B, LOC100505815, EPM2AIP1, EPB41L4A, IDI1,
NOP10, LOC143666, ANAPC2, SNORD100, NEO1, NPHP3-ACAD11, HSF2BP, MESD, SNORA37, BHLHE41, MAML1, FBXL14, PABIR1, MIR29A, RPA4, MARCHF6, TM7SF2, TAF5L, CRYZL1, ATP5MF-PTCD1, LINC00160, PGM2L1, SIVA1, RPS5, PARP1,
KCNJ14, CST3, SNORD31, NXF4, TMEM82, SNORD32A, SIAH3, PIAS2, MSC, RRP1B, NUBP2, LOC283731, NDUFA7, RPL17-C18orf32, TP53, CHTF8, EPS15L1, LOC100129858, MIR3140, CSGALNACT1, CPEB3, TOB2, SLC24A2, MIR4523, SNORA16A,
DLG4, SLC16A10, MIR1292, SAP130, PRMT1, BRPF1, CRKL, SUMO1, GTPBP4, ADH7, HMGXB3, SNORA56, SLC9A1, EEF1D, MIR4266, PUS1, MRPS7, ZMAT2, CLINT1, CAPN5, MIR1248, SLC25A29, FGD5, SNORD91B, SLC32A1,
RAD23A, SPARC, CDKN1B, FLJ41941, MIR31HG, HEY2, PTPN11, ITSN1, HP1BP3, STK3, NRBP1, CNRIP1, SLC25A24, NANS, RPL36, ST20-AS1, SNORD111B, CHD1, MIB2, ALDH9A1, ZIC5, SNORD83B, IL4I1, ATP6V1G1, SAT1,
BAZ1B, LOC100506548, SNORD30, UCP1, SNORA9, SEMA7A, TEX9, TIMM22, FLJ35024, RPS7, RNF139, TP53I11, CR1, SAFB, RIC1, SNORD59A, AKR7A2P1, PRPF38A, CNOT7, DNMT1, NUMB, SNRPB, HDAC1, EMP1, QRICH1,
MDH2, MOCS3, SNORD1A, CSNK1G3, RABGGTA, LOC100271836, GOLPH3, FKBP14, FTO, DYNLT4, MVD, ZNF740, LINC00229, ELMO3, NET1, MIR3656, UTP18, FASTK, ANKRD27, HAUS8, ARHGEF7, SNORD22, TRAPPC10, NR1D2, CENPI,
ANKMY1, GSE1, ANKHD1-EIF4EBP3, LOC100288911, MIR3687, SIRAL2, SNORA71D, IMPDH2, GSX2, IMP4, IKZF3, CDC42EP2, IRF2BP2, SPR, CLSTN1, HECTD4, SNORD113-2, OTUD1, ZNF134, UGCG, PARD3, LOC100306951, NES, CALR, NLRC4,
PSMB1, NIT1, MIR103A1, EXOSC3, RAVER1, BRPF3, CACNG5, BAG1, LINC00273, UBA52, ORC2, MBTD1, NICOL1, RABEP1, TTC7B, SULT4A1, NGB, JDP2, SACK1F, VRK1, DAP3, NDUFA10, ZDHHC22, ARFGAP1, RPN2,
ELOA, MIR624, KAT8, SNORA80B, INPP5K, CTR9, SPATA12, CTDNEP1, PRRT2, DEDD2, MIR150, ZNF574, SNORD18C, SPTLC2, TECPR2, PPA2, SNORD26, LRRC1, TMEM70, UQCC5, RALGPS2, CCT6A, MIR449B, NUP88, SNORD55,
PITPNC1, MIR4639, PAX3, PAX6, MLL4, MIR3121, CACNG2, FAN1, MIR3187, ODC1, GCC1, THAP5, MIR1204, CYCSP52, MTSS1, BUD23, VASN, SIGLEC14, MDM2, PIBF1, SPATA21, SLC16A4, FOXC1, RNF113A, FUBP1,
SLC35G2, TCHHL1, SNORA50A, DCLK1, RPL8, MLLT6, TRIP6, MIR3185, ARK2N, SERPINE2, CENPC, TDRD10, MIR641, NDUFB10, SIGMAR1, C21orf58, SNORA25, NEK7, GPSM1, MFHAS1, CD24, LOC728723, TMPRSS2, RECQL4, STK38,
BET1, ARMCX4, SNORD27, NUDCD3, YLPM1, CD59, MIR3157, ARHGEF11, SCML2, PSME4, EIF3F, B9D1, SNORD66, INSM1, KANSL2, NOTCH2NLA, CNOT6, SNORD72, LDLR, ORC4, DMXL1, MIR339, SYNCRIP, SNORA62, MCMBP,
MSL1, ARL8A, LOC729444, HINT3, SLIRP-OT1, HOTTIP, PRDM12, NOP16, RSPO1, ORC1, CDC40, RPS10, BCL10, HOTAIR, RAI14, SHLD2, PPP3CA-DT, PPP1CA, AP2S1, SNORD57, MIR26A2, URB2, ADGRV1, UBAC2-AS1, COQ10B,
TOP2A, CT45A6, C9orf163, ROCK1P1, ZMAT5, SNORD114-16, IPO7, DDX49, FLCN, SFXN1, TTTY13, ARMCX5, SF3A1, S100A6, DKFZP434A062, SNORA11, RNF113B, CLK2, ATF7IP, RPP30, MIR4779, MADD, ZNF195, CPEB2, ARHGEF2,
IL6ST, RBMY3AP, PRPF19, ATF1, MIR3126, MIR3125, ANP32A-IT1, KCNK3, OR4D5, TEX2, NEK9, RNF114, ACADL, NOL10, RAB5IF, TRMT61A, FIBCD1, SEC62, SIK2, MIR3609, COX7C, ATL3, IQCN, BDP1, GJA3,
FOXK2, GLA, ARHGEF12, CRBN, LOC100129518, ATF5, GCAT, LOC286370, SNORA33, FN1, VPS18, BRWD3, MIR29B1, KPNA2, LINC00310, SNORA69, ADCYAP1, MFSD12, PAPLN, TCF24, LOC100288846, SEC14L2, CSPG4, CHMP5, CPEB1,
LMNA, POLH, GLIS1, NEMF, COX4I1, TTC21B, LOC100506963, DACT1, USP9Y, EIF2A, SNORD48, PSMD2, NKIRAS1, CCT6B, TMEM214, DENND10, SNORD18B, LYN, M1, HNRNPA1P10, DHRSX, ZNF669, ACLY, BTBD6, ZNF567,
UBAC1, SIRAL1, SNORA3B, RNF181, GALR2, SNORD121B, SLC6A2, MEMO1, MIR365A, SNX16, THAP12, MRPS25, RPL10, TMEM151B, SNORD114-8, PGAM2, HECTD3, MIR4632, TSEN54, TARDBP, XPO6, SNORD47, NFYA, MIR103B1, PPP1R15A,
SNORA54, PAFAH1B2, ZNF180, GJA10, ATG5, RPL22, PHLDA2, MIR548H4, HSPA13, SLED1, LRRK1, ANP32A, EMC6, PER1, UBA6-DT, DNAJC16, LOC100507389, ADHFE1, RAP2B, MIR3175, ACAD10, GAD1, FXN, RDH11, PLXNA1,
SART1, POLR2E, MDH1, PCNT, SNORA2A, POLR2A, SNORD16, TUBGCP4, SNORA52, OGT, SLU7, SNORA3A, SNORA7B, SNORD97, PLEKHG2, UBC, KIF1B, UBALD1, UBN1, SNORD77, LOC100505783, SNORD60, UBA6, TRAF7, METTL23,
RIPK1, KL, DUS3L, MIR3655, RPP14, ALDH4A1, ZSWIM7, TTC9B, BAZ2B, ENC1, CLDND1, TAX1BP3, LRRC4, ADIG, SNORA71B, DNAJA2, PHF7, UBQLN2, PYGO2, SNORA38, PHKG2, HTT, ZNF280D, EP400, DERL2,
SNORD1C, SCN3A, CARTPT, TRAPPC4, EPB41L4A-DT, LOC100131193, NEK1, DDIT3, CPNE4, H2AJ, ACAD11, SNORA81, E2F4, IGF2, ADI1, GOLGA3, SLC3A2, C9orf78, AP2A1, USP8, BTBD19, PINK1, SNORA6, HEXD, SNORA5A,
MIR4799, ARF6, SNORA20, OR1N1, TFPI, OSR1, HDAC8, RING1, NENF, CRY1, LRPAP1, MCIDAS, MIR4517, HSD11B1, DNAJC30, CA5BP1, CKS1B, PNRC2, SIN3B, SMARCB1, ID3, ZFTA, LOC728392, SFT2D3, PISD,
ACAP2, AP4S1, MYZAP, TM2D2, NKRF, PEX14, WDR74, HSPA8, ALKBH1, GOSR2, NIFK, SNORA26, NUDCD1, MIR3148, CHMP1B, SNORA5C, LRRTM2, MIR3136, PTOV1, SNORA29, SNORD99, LOC100189589, TMEM245, NR2E1, MIR181A2,
UIMC1, MIR4290, LDHB, HIRA, RAB11FIP3, SNORD42A, ENTREP2, TUBB6, TRMT10C, TFAM, MIR3648-1, SNORA84, TEAD3, SARM1, SSNA1, ERICH1, NCOA6, UQCR10, MIR130A, NR2C2, FKBP15, SNORD35B, GRIK1, MIR3132, MBD5,
GIGYF1, IER3IP1, RAD54L2, SNORD114-7, NEUROG2, TPI1, ZNF436-AS1, UBE2F, OR1L1, TFRC, UBE2V1, SPSB3, SNORD44, LOC100130275, SPATA2, POP5, SNORA30, SPATA31F1, SNORA80A, SNORD114-15, SLC7A14, GZF1, PACS2, UQCRFS1, ARHGEF40,
ANGPTL1, EIF5, CBX5, EIF2S1, SNORA68, RTL8C, LOC100128164, SNORD29, SIK1, EEF1A1, SNORD117, KMT2A, SNORD19, MAP4K5, ACADS, SNORA8, HEXB, SNORD35A, MITD1, EMC3, ILK, FADD, SNORD119, SQSTM1, DLX4,
FLI1, CLPTM1, MLH1, FBRSL1, HGS, LOC100287559, ZC3H18, STAU1, SNORD52, ACTB, LINC00515, RAB3GAP1, GTPBP1, ENTR1, YIPF2, C1orf122, EOMES, UBB, PSMD8, MIR4722, ZNF670-ZNF695, ZRANB1, ARL6IP1, STX4, CRY2,
SNORA24, TM2D3, MIRLET7A1, LASP1, UTP3, DCAF12, SNAPC5, MIR3676, SNORD83A, FERD3L, BTBD7, SNORD138, PMPCA, CNOT9, VAMP2, GLUD1, RNASEH2C, CSAD, CSRP1, SNORA21, MIR9-1HG, SCARNA15, NSA2, EIF4G3, LOC100129726,
SNORD80, NKX3-1, STEAP3, ADGRL2, LENG8, CHRAC1, CALM1, IFT20, LOC100009676, MAP7, NOL11, KDSR, SLC35A4, PLEKHA3, LBX1, TIGD5, SNORD76, GBX1, MRFAP1, SHPRH, MIR4653, CACUL1, SNORD56B, NEK6, SNORD114-14,
PIEZO1, MYO9B, ARHGEF10, PDCD5, LINC00347, ROBO3, RTL5, ARGFXP2, RPL38, TRAF6, IER3, TBC1D3, SOCS3, MAP1S, HSPB1, RAB5C, ZBED6, RGS9BP, SYNJ1, GNAI2, HOXA9, DENND10P1, PFDN2, PHF10, DENND6B,
MIR3122, MAPKAP1, YOD1, C10orf88, TRRAP, CINP, RETREG2, SNORA28, SMCHD1, MIR4658, MOB3C, CNTROB, SNORD1B, MIR663A, MYBPHL, FRS2, TSACC, SPECC1, SEPHS2, DPM2, AP3D1, SASH1, MIR4667, SEC61B, GFPT1,
ZNF670, XBP1, HDAC5, SETD1B, BRAP, SLC16A1, SLC25A5, CDCA7L, IHH, A4GALT, PIAS4, MICU3, MIR550A1, SNORD65, MIRLET7C, TMEM165, POLR3H, GPCPD1, CSRNP2, USP20, LOC145663, MIR4260, CNTFR, POU4F3, CACTIN,
FTX, SNORD50A, COX19, SLTM, TOMM20, PRR12, GIT2, SIX1, PAIP2, SNORA51, KDM6B, NEU3, MPST, VDAC3, MIR3916, DHX9, TMEM203, IDH3G, SNRNP48, LOC100506994, IPPK, CELSR1, FLJ42393, ZNF784, RAPGEF2,
ARL16, ATP6V0A1, NOXRED1, SNORD96B, RBM25, SLC17A6, SLFN12L, FHL3, TBX20, BARHL1, GALK2, TTC19, CD63, MAPRE3, PGAM1, IGDCC3, MIR3145, ZFAND1, LINC02693, CDCA3, TIGD6, ST8SIA2, SDHAF1, TOMM40, MYO9A,
OSER1, FEV, MRPL17, CACNG3, LY75-CD302, TMEM198, COL14A1, NHLH1, ESYT2, RABL6, MIR4762, SPATS2L, SNORA31, HNRNPA1, HIGD1A, RPL13AP6, SNORA13, TRIM11, SCNN1D, MIR4725, BAZ1A, ORAI3, CLOCK, RPS25, PCNX3,
PCSK1, IFFO2, CITED2, RPL39, ZBTB47, GRN, USP10, SNORA72, SNORD81, SRP14, ERG, CIC, TTC9C, PWP2, ARFIP2, GTF3C1, SLC26A6, CSTF2T, MIR3194, PAX2, MIR3146, B2M, PARM1, NCOA3, DUS2,
PXN, SWI5, SNORA17B, FBXO24, SNORA2C, PSMC1, GNA11, ST20-MTHFS, SLC25A33, FTL, SLC5A3, MIR3605, CFL1, MCUB, KCMF1, LINC00208, GLG1, JARID2, SNORA67, SLC35D2, WDR77, TUBGCP2, DNM2, CYC1, PPA1,
MIR4473, IK, RPL36AL, HYPK, ARPC1B, MRPS6, LOC730102, OR4C3, C14orf39, STIP1, PROSER2, MIR3176, SNORA66, LGALS13, MIR3128, SLC2A8, TMEM38B, RPL30, EMX2, MIR4458, LINC00114, MIR4749, MAP6, VIPAS39, RPLP2,
NHSL1, SPHAR, PARP9, TRAF3, HLA-E, CTXN3, ATL2, MIR22, SNORD58A, ZNF92, CELF1, SPATA13, MIR3941, TUT4, MIR3134, LOC100132891, KAT7, HNRNPUL2, NDUFAF5, LOC100132273, FNTA, PITHD1, LRRC14, LBX1-AS1, PDE6D

Gene set: H4K20me1 endothelial cell of umbilical vein hg19
